# ZNF268 (zinc finger protein 268)

Organism: Homo sapiens
Source: ChEA3 tissue library, liver
Content: genes co-expressed with the factor in samples of this tissue

Co-expressed genes (300):
CACNA1A, PCDHB1, ZNF66, LLNLF-187D8.1, SYT14, RP11-93O17.2, ADRB1, RNASEH2B, EYA1, TRIM72, CSF2RA, RP11-43P5.1, RP5-994D16.11, CD3G, ALG14, CDKL1, FAM110D, HMGN1P14, RP11-358L22.2, CELF5, SERAC1, BCDIN3D, SCRG1, ZNF333, DCLRE1C,
PPIL6, ZNF70, RP11-820K3.2, PCNX2, GDPGP1, RP5-928E24.4, RPGRIP1, UBTFL9, LRRC37A, RPS2P45, PARD6B, MTHFD2P1, SLC25A48, GBP1P1, CTD-2062F14.2, RP11-112L18.1, KIAA1210, DNAJB5P1, RAD52, MYO3B, CNR2, GPR85, DCUN1D3, ZNF688, PPM1N,
GCM1, ZNF284, OR7E148P, MYOG, NEK8, GRIA4, ZNF100, TOX4, GPATCH2, LMO3, EFR3B, RSRC1, AC003002.6, RP11-154D6.2, RP11-350G24.2, ZNF26, SLC26A4, SUZ12P1, TRIML2, RP11-503N18.5, RPS3AP46, TRO, CPEB1, SENP2, ZNF546,
CNKSR2, DPP6, RP11-435I10.5, RP11-451G4.2, FAM110B, FBXL17, CDC42SE1, USF1, CBLIF, RP11-113I24.1, GABBR2, OR7E55P, MAB21L1, HTATSF1P1, CYCSP35, PIGX, BLTP3A, SLU7, RPL7AP64, FAM76A, WNT3, ZDHHC15, TIMM50, ZNF527, TNFSF13B,
TPTE2P2, EMX2, RPL23A, ZNF280B, RPL3, NOP58, RP11-537I16.2, SHOX, RBM14-RBM4, KCNJ13, RP11-701H24.9, ELAVL3, RNASEH1, CEP83, IL5RA, SFI1, CCR4, FGF8, ZNF652, PGBD4, CYP2T3P, MAGED4, SLC30A7, TIAL1, ZNF320,
KB-1592A4.16, SCUBE1, SPATA17, CRB1, ARHGAP44, MSX1, DAAM1, PHB2, RP11-540D14.8, RP11-584P21.4, FAF2P1, STAG2, DDX43P1, KXD1, MMACHC, RP11-308D16.1, NXPE1, RP11-346J10.3, ERHP1, RP11-344N17.6, NOP56, RBMXL3, RP11-354K4.1, RP5-1106H14.1, AC009506.2,
SLC60A2P1, ZSCAN23, RP11-185O21.1, RP11-451O18.1, CHST5, RBFOX3, RHD, AC091493.1, RP11-54I5.1, KHDC1, ATP5PBP7, MIMS1, TNFRSF13C, SUMO2P6, SNHG33, HINT3, LNP1, GDAP2, RP5-1121H13.1, FABP2, AC104297.1, ERCC4, C10orf67, MAPK6P4, RP11-111M22.2,
MTCYBP15, CFAP157, KLHL30, RP11-420K10.1, WDR36, GRM3, KRTAP5-4, RP11-708H21.1, EIF1AXP2, RPL34P18, ZNF285, RP11-146N23.1, AC083899.1, AFG3L2P1, RAD54L2, ZRSR2, C19orf44, CCNDBP1, CEP152, MIR9-1HG, RP3-425C14.7, DBX1, BROX, CDC5L, PIAS2,
FKBP9P1, KLLN, UBTFL11, ZNF566, INTS6, KB-1247B1.1, CSKMT, ANKRD13D, CTD-2033A16.2, RAD51C, NMD3, FGF18, VDAC1P6, MALRD1, ADCY9, RP5-862P8.3, RIPPLY3, RP11-612J15.3, KAT7, CACNA1D, IGFL2, CH17-125A10.1, C9orf78, AC004386.4, RP3-468K18.7,
PSG2, SAG, TRIM41, RPS6P7, AP004290.1, KIN, RP11-552E4.3, SAMD13, RP3-468K18.5, CEBPZOS, KCNJ3, RP11-28P17.3, RBM22P2, ZNF426, KCNA4, KCNK16, TBR1, CPA2, CD47, SMARCC2, PLAG1, ZBTB8B, ASZ1, AC080125.1, SLITRK4,
HAUS5, SNHG32, RANBP1, DNAJB12, CTC1, ATP4A, MARVELD2, LYPD4, H4C2, UBE2V1P2, KB-1980E6.2, ZNF397, ZNF506, EXPH5, HNRNPA1P54, OR2A13P, KCNMB1, SPMIP8, H4C16, U2AF1L4, RP11-529H22.1, SLC38A6, H3C9P, RPL9P16, PAFAH1B2,
SYCP3, PTCHD3P3, LSM6, MARCKSL1P1, SCAND3, GS1-304P7.2, PXYLP1, RP11-477G18.1, ROR1, GAN, PDGFA, APOOP1, FSD2, RP4-569D19.5, TAF1D, AC008686.1, SENP5, TNRC6B, COL11A2P1, RP11-262M14.2, MRPL57P7, ADNP, KB-1183D5.16, OR5P2, COX6B1P3
